Organism: Homo sapiens
Source: Enrichr library Rummagene signatures
Set type: gene sets mined from supplementary tables of open-access papers
Resource: https://rummagene.com/

Labelled up (22):
ATOH1 EGR4 IRF4 IRF5 IRF6 IRF8 IRF9 KLF17 MTF1 MZF1 NFKB2 PKNOX2 PLAG1 PPARG RXRA TGIF1 TGIF2 TGIF2LX TGIF2LY YY1 YY2 ZBTB14

Gene set: PMC9860170-mmc2.xlsx-4 - PSCAN Up With age-Unnamed 4
Study: PMC9860170
